Organism: Homo sapiens
Source: MSigDB 2026.2.Hs, GO biological process

Members (14):
ARHGAP11B NOL3 FZD9 BAK1 ACAA2 TMEM14A BOK HSPA1A BCL2L1 MIR17 SLC35F6 SLC25A5 BNIP3 MPV17L

Set: GOBP_NEGATIVE_REGULATION_OF_MITOCHONDRIAL_MEMBRANE_PERMEABILITY
negative regulation of mitochondrial membrane permeability
Exact source: GO:0035795
